# garland cell

Organism: Drosophila melanogaster
Source: FlyBase phenotype annotations (phenotypic class, or the anatomical structure affected)

Large cell that forms a 'garland' around the anterior end of the proventriculus (cardia) at its junction with the esophagus in both adults and larvae. There are a group of these, with each cell surrounded by a basement membrane, with numerous micro-invaginations (lacunae) extending from the surface into the cytoplasm. At the mouth of each lacuna is a doubled filament forming a specialized filtration system (diaphragm). The filtrate is endocytosed from the lacunae.

Genes whose perturbation gives this phenotype (10):
- Pi3K59F (Phosphatidylinositol 3-kinase 59F): Pi3K59F<Δm22> (somatic clone) PMID:18474623
- Hsc70-4 (Heat shock protein 70 cognate 4): Hsc70-4<HS1-25> PMID:12427870
- shi (shibire): shi<1> PMID:2127554
- stmA (stambha A): stmA<1> (wandering third instar larval stage, temperature conditional) PMID:19066280
- Vps11 (Vacuolar protein sorting 11): Vps11<LL06553> PMID:31194677
- Ppt1 (Palmitoyl-protein thioesterase 1): Ppt1<A179T> PMID:20206262
- Vps16A (Vacuolar protein sorting 16A): Vps16A<d32> PMID:31194677
- l(1)air16 (lethal aberrant immune response 16): l(1)air16<b> PMID:1907895
- zfh1 (Zn finger homeodomain 1): zfh1<1> PMID:16455308
- lt (light): lt<LL07138> PMID:31194677

Further genes annotated to more specific terms (10):
- Chc (Clathrin heavy chain)
- Hrs (Hepatocyte growth factor regulated tyrosine kinase substrate)
- kirre (kin of irre)
- Klf15 (Kruppel-like factor 15)
- Past1 (Putative Achaete Scute Target 1)
- pyd (polychaetoid)
- Rab2 (Rab2)
- scramb1 (scramblase 1)
- sns (sticks and stones)
- Vps8 (Vacuolar protein sorting 8)

Identifier: FBbt:00005059
Synonyms: garland cell nephrocyte; GCN; wreath cell
Parent terms: is a nephrocyte
Child terms with annotated genes: embryonic/larval garland cell (10); adult garland cell (1); embryonic garland cell (2)
